carboxylic acid transmembrane transport (GO:1905039)
Saccharomyces cerevisiae, YeastEnrichr library GO Biological Process 2018

Set type: genes annotated to a Gene Ontology biological process

Genes (13):
AVT1 AVT2 AVT3 AVT4 AVT5 AVT6 AVT7 DIC1 FEN2 MUP1 MUP3 PXA2 TNA1
